isopentenyl diphosphate biosynthetic process
Drosophila melanogaster, Gene Ontology annotations

The chemical reactions and pathways resulting in the formation of isopentenyl diphosphate, an isomer of dimethylallyl diphosphate and the key precursor of all isoprenoids.

Identifier: GO:0009240
Synonyms: IPP biosynthesis; IPP biosynthetic process; isopentenyl diphosphate anabolism; isopentenyl diphosphate biosynthesis; isopentenyl diphosphate formation; isopentenyl diphosphate synthesis
Parent terms: is a phospholipid biosynthetic process; is a isopentenyl diphosphate metabolic process; part of isoprenoid biosynthetic process
Child terms with annotated genes: isopentenyl diphosphate biosynthetic process, mevalonate pathway (3)
Aspect: biological process
Evidence codes: IBA biological aspect of ancestor

Genes annotated directly (1):
- Idi (Isopentenyl-diphosphate delta isomerase): involved in, IBA

Further genes annotated to more specific terms (3):
- Pmvk (Phosphomevalonate kinase)
- Mvd (Mevalonate diphosphate decarboxylase)
- Mvk (Mevalonate kinase)
